Gene set: hypersensitivity reaction disease
Species: Homo sapiens
Database: Harmonizome dataset DISEASES Experimental Gene-Disease Association Evidence Scores
Description: An immune system disease that is caused by abnormal immune responses. (Human Disease Ontology, DOID_0060056)
Set type: disease
Association: gene-disease associations by integrating evidence from experimental studies
Measurement: genetic association by data aggregation from genome-wide association and other genetic association studies

Genes (276):
HLA-DQA1, CFB, SLC44A4, LPP, HLA-C, IKZF1, HLA-A, ATXN2, HLA-DPA1, RAET1L, NAB1, OLIG3, TYR, CCDC88B, ULBP3, RGS1, CCR3, GPR19, TET3, TREH, RNASET2, C1QTNF6, ETS1, ITGAM, RASGRP3,
IL18RAP, TAGAP, FAP, RERE, IL21, DENND1B, PTPRK, TNFSF15, SH2B3, TNFAIP3, SPIB, FANCA, EXOC3L4, IL18R1, PUS10, BLTP1, BLTP3A, CLEC16A, CXCR5, MANBA, CDKN1B, LRRC18, IL12RB2, DRAM1, VWA7,
CAPSL, NOTCH4, RAD51B, SLC9A4, SLC15A4, XKR6, ITGAX, PHF19, UBE2E3, ARID5B, PTTG1, BLK, HLA-DRB1, TNXB, RPS6KA4, RUNX3, ADAD1, ATF6B, PHRF1, PTPN2, TNPO3, FKBPL, BACH2, FAM167A-AS1, ADPRH,
AGPAT1, DDX39B, RNF5, PSORS1C2, PSORS1C1, ZC3H7B, ZMIZ1, IL12A, UBASH3A, RPL3, LOC392787, ICOSLG, TNFRSF1A, MICA, DDX6, SLC1A2, IKZF3, GTF2H4, MUC21, CCR4, MMEL1, IL2RA, INAVA, LYN, MUCL3,
TNIP1, ATAT1, POU5F1, MICB, ICOS, PXK, PLEK, C6orf15, ARHGAP31, AFF1, HLA-E, ERBB3, TRIM31, ELF1, RPP21, LBH, TRIM15, SPRED2, CREBL2, PLCL2, PRDM1, HIP1, RPS26, POU2AF1, HLA-DOB,
RMI2, EHMT2, GZMB, PRR14, HLA-G, NEU1, HERC2, CASP7, TRIM26, IER3, IL7R, XCR1, ZC3H10, BAG6, TMSB4X, LRRC2, SKIC2, HLA-DQA2, TICAM1, PARK7, SMOC2, EIF4E, REL, PTPN11, LINC00208,
HLA-DPB1, NFIA, CD247, NMNAT2, IL2, PRRT1, LTF, SOX5, PRRC2A, ATG5, TNFSF4, SCUBE1, PTPN22, ICA1, STX17, CDH7, TNKS, FRMD4B, ELMO1, HLA-DPB2, CDK2, IKZF4, PDHX, BAD, YDJC,
MYNN, CCR2, ANKRD55, ZNF689, BRAP, MYH15, LY6G6C, HECTD4, HECA, JAZF1, PRDX5, HSPA1L, MPIG6B, IRF5, APOM, LAMC2, SLC9A2, UBE2L3, FCGR2A, DLEU1, RAB5B, IFI16, KCNMB3, FBXL20, SOX6,
LRRIQ4, PLXNA4, ANXA11, ZNF639, WHR1, DDA1, RETNLB, COL25A1, FYCO1, TTC34, STAT4, CTLA4, GRB10, XPO1, WNT3, SCHIP1, KCTD12, LEF1, HUNK, SLC24A3, ZNF385B, AJAP1, NAA25, TNFSF18, IL13,
DCC, USP34, LINC02901, SLC29A3, SUOX, TG, TMTC2, IL10, MICAL3, CUX2, PFKFB3, WDFY4, NTNG2, TBL1XR1, SLC1A7, OS9, GRIK4, FOXP1, CCR6, ZFP36L1, NCALD, PRMT2IP, ALPK2, GHR, OSBPL8,
AMY1A, CRH, ERG, RASAL2, IL33R, IRF4, BANK1, CD274, APOBEC4, RGL1, LYST, SCN10A, OR4A15, NEGR1, SEZ6L2, SLC7A11, PPRC1, CD80, SPANXN3, TMC2, TIMMDC1, NAALADL2, PPTC7, HERC1, NRXN1,
CAMTA1
